# negative regulation of developmental pigmentation (GO:0048086)

Organism: Homo sapiens
Source: miEAA, GO Annotations indirect mature

microRNAs (57):
- hsa-miR-1304-3p
- hsa-miR-2276-3p
- hsa-miR-1247-3p
- hsa-miR-3689c
- hsa-miR-4481
- hsa-miR-1307-3p
- hsa-miR-548au-3p
- hsa-miR-6780a-5p
- hsa-miR-6086
- hsa-miR-1293
- hsa-miR-6127
- hsa-miR-149-3p
- hsa-miR-603
- hsa-miR-34c-5p
- hsa-miR-4279
- hsa-miR-6741-3p
- hsa-miR-3163
- hsa-miR-1976
- hsa-miR-6756-5p
- hsa-miR-34a-5p
- hsa-miR-4745-5p
- hsa-miR-6890-3p
- hsa-miR-4504
- hsa-miR-6799-5p
- hsa-miR-4728-5p
- hsa-miR-4284
- hsa-miR-30b-3p
- hsa-miR-4483
- hsa-miR-8070
- hsa-miR-6884-5p
- hsa-miR-485-5p
- hsa-miR-449b-5p
- hsa-miR-6871-5p
- hsa-miR-377-5p
- hsa-miR-6748-5p
- hsa-miR-6883-5p
- hsa-miR-449a
- hsa-miR-4638-5p
- hsa-miR-3692-3p
- hsa-miR-3529-3p
- hsa-miR-3689b-3p
- hsa-miR-6745
- hsa-miR-3689f
- hsa-miR-7106-5p
- hsa-miR-549a-3p
- hsa-miR-363-5p
- hsa-miR-3689b-5p
- hsa-miR-3689e
- hsa-miR-6785-5p
- hsa-miR-6766-5p
- hsa-miR-3161
- hsa-miR-6779-5p
- hsa-miR-124-3p
- hsa-miR-3689a-5p
- hsa-miR-122-3p
- hsa-miR-1273h-5p
- hsa-miR-3689a-3p
